Organism: Homo sapiens
Source: miEAA, GO Annotations indirect mature

microRNAs (10):
- hsa-miR-224-5p
- hsa-miR-503-5p
- hsa-miR-503-3p
- hsa-miR-24-3p
- hsa-miR-335-5p
- hsa-miR-340-5p
- hsa-miR-486-5p
- hsa-miR-145-5p
- hsa-miR-34a-5p
- hsa-miR-429

microRNA set: positive regulation of isotype switching to IgG isotypes (GO:0048304)
